Organism: Homo sapiens
Source: Harmonizome dataset GO Biological Process Annotations 2015
Set type: biological process

Genes (9):
ATP7A ATP7B SLC11A2 SLC31A1 STEAP1 STEAP1B STEAP2 STEAP3 STEAP4

Gene set: copper ion import
The directed movement of copper ions into a cell or organelle. (Gene Ontology, GO_0015677)
Link: http://amigo.geneontology.org/amigo/term/GO:0015677
